GO Biological Process Annotations
Organism: Homo sapiens
Source: Harmonizome
curated annotations of genes with biological processes

positive regulation of myosin light chain kinase activity: IL1B
  Any process that activates or increases the frequency, rate or extent of myosin light chain kinase activity. (Gene Ontology, GO_0035505)
positive regulation by symbiont of host programmed cell death: BAD, BCL2L11
  Any process in which an organism activates, maintains or increases the frequency, rate or extent of programmed cell death in the host organism. The host is defined as the larger of the organisms involved in a symbiotic interaction. (Gene Ontology, GO_0052042)
regulation of systemic arterial blood pressure by circulatory renin-angiotensin: AGTR2
  The process in which angiotensinogen metabolites in the bloodstream modulate the force with which blood passes through the circulatory system. The process begins when renin is released and cleaves angiotensinogen. (Gene Ontology, GO_0001991)
regulation of phosphatidylinositol-3,4,5-trisphosphate 5-phosphatase activity: BAG4
  Any process that modulates the frequency, rate or extent of phosphatidylinositol-3,4,5-trisphosphate 5-phosphatase activity. (Gene Ontology, GO_2001144)
positive regulation of protein exit from endoplasmic reticulum: SEC16B, SLC51B, SORL1, CDC50A, CDC50B
  Any process that activates or increases the frequency, rate or extent of directed movement of proteins from the endoplasmic reticulum. (Gene Ontology, GO_0070863)
chondroitin sulfate proteoglycan biosynthetic process, polysaccharide chain biosynthetic process: CSGALNACT1, CSGALNACT2
  The elongation of chondroitin sulfate proteoglycan chains by alternate addition of N-acetylhexosamine and GlcUA residues to the GAG-protein linkage region tetrasaccharide of chondroitin sulfate. (Gene Ontology, GO_0050653)
regulation of natural killer cell cytokine production: IL21
  Any process that modulates the frequency, rate, or extent of natural killer cell cytokine production. (Gene Ontology, GO_0002727)
regulation of branching involved in salivary gland morphogenesis by extracellular matrix-epithelial cell signaling: NTN4
  Any process that modulates the rate, frequency, or extent of salivary gland branching as a result of the transfer of information from the extracellular matrix to the epithelium of the salivary gland. (Gene Ontology, GO_0060668)
regulation of apoptotic process involved in metanephric nephron tubule development: PAX2, PAX8
  Any process that modulates the frequency, rate or extent of apoptotic process involved in metanephric nephron tubule development. (Gene Ontology, GO_1900217)
positive regulation of type iia hypersensitivity: C3, FCER1G
  Any process that activates or increases the frequency, rate or extent of type IIa hypersensitivity, a type of inflammatory response. (Gene Ontology, GO_0001798)
positive regulation of steroid hormone biosynthetic process: BMP6, CYP17A1, IGF1R, IGF2, POR, WNT4
  Any process that increases the frequency, rate or extent of the chemical reactions and pathways resulting in the formation of steroid hormones,compounds with a 1, 2, cyclopentanoperhydrophenanthrene nucleus that act as hormones. (Gene Ontology, GO_0090031)
somatostatin receptor signaling pathway: SSTR1, SSTR2, SSTR3, SSTR4, SSTR5
  The series of molecular signals generated as a consequence of a somatostatin receptor (SSTR) binding to one of its physiological ligands and transmitting the signal to a heterotrimeric G-protein complex. The pathway ends with regulation of a downstream cellular process, e.g. transcription. (Gene Ontology, GO_0038169)
positive regulation of memory t cell activation: TNFSF4
  Any process that activates or increases the frequency, rate or extent of memory T cell activation. (Gene Ontology, GO_2000568)
coreceptor-mediated virion attachment to host cell: NECTIN2
  The process by which a virion attaches to a host cell by binding to a co-receptor on the host cell surface. (Gene Ontology, GO_0046814)
regulation of proteinase activated receptor activity: BICD1
  Any process that modulates the frequency, rate or extent of proteinase activated receptor activity. (Gene Ontology, GO_1900276)
negative regulation of non-canonical wnt signaling pathway: IFT80, LRP6, SFRP1, SFRP2, SFRP5, ZNRF3
  Any process that stops, prevents, or reduces the frequency, rate or extent of non-canonical Wnt signaling pathway. (Gene Ontology, GO_2000051)
negative regulation of thioredoxin peroxidase activity by peptidyl-threonine phosphorylation: LRRK2
  A peptidyl-threonine phosphorylation that results in negative regulation of thioredoxin peroxidase activity. (Gene Ontology, GO_1903125)
secretion by lung epithelial cell involved in lung growth: FGF10, FGF7
  The controlled release of liquid by a lung epithelial cell that contributes to an increase in size of the lung as part of its development. (Gene Ontology, GO_0061033)
signal transduction involved in intra-s dna damage checkpoint: CHEK2
  A signal transduction process that contributes to an intra-S DNA damage checkpoint. (Gene Ontology, GO_0072428)
positive regulation of lung goblet cell differentiation: IL13
  Any process that activates or increases the frequency, rate or extent of lung goblet cell differentiation. (Gene Ontology, GO_1901251)
adenosine 3',5'-bisphosphate transmembrane transport: SLC25A17, SLC25A42
  The directed movement of adenosine 3',5'-bisphosphate across a membrane into, out of or within a cell, or between cells, by means of some agent such as a transporter or pore. (Gene Ontology, GO_0071106)
negative regulation of wnt signaling pathway involved in dorsal/ventral axis specification: SFRP1, SOST
  Any process that stops, prevents, or reduces the frequency, rate or extent of Wnt signaling pathway involved in dorsal/ventral axis specification. (Gene Ontology, GO_2000054)
regulation of single-species biofilm formation: BPIFA1, LTF
  Any process that modulates the frequency, rate or extent of single-species biofilm formation. (Gene Ontology, GO_1900190)
positive regulation of type ii hypersensitivity: C3, FCER1G
  Any process that activates or increases the frequency, rate, or extent of type II hypersensitivity. (Gene Ontology, GO_0002894)
positive regulation of cell migration by vascular endothelial growth factor signaling pathway: HSPB1, MYO1C, PRKD1, PRKD2, VEGFA
  A series of molecular signals initiated by the binding of a vascular endothelial growth factor (VEGF) to a receptor on the surface of a cell, which activates or increases the frequency, rate or extent of the orderly movement of a cell from one site to another. (Gene Ontology, GO_0038089)
positive regulation of lateral motor column neuron migration: RELN
  Any process that activates or increases the frequency, rate or extent of lateral motor column neuron migration. (Gene Ontology, GO_1902078)
positive regulation of fructose 1,6-bisphosphate metabolic process: IFNG
  Any process that increases the rate, frequency or extent of fructose 1,6-bisphosphate metabolism. Fructose 1,6-bisphosphate metabolism is the chemical reactions and pathways involving fructose 1,6-bisphosphate, also known as FBP. The D enantiomer is a metabolic intermediate in glycolysis and gluconeogenesis. (Gene Ontology, GO_0060552)
negative regulation of lung goblet cell differentiation: FOXP4
  Any process that stops, prevents or reduces the frequency, rate or extent of lung goblet cell differentiation. (Gene Ontology, GO_1901250)
negative regulation of histone h2a k63-linked ubiquitination: OTUB1, TRIP12, UBR5
  Any process that stops, prevents or reduces the frequency, rate or extent of histone H2A K63-linked ubiquitination. (Gene Ontology, GO_1901315)
regulation of biosynthetic process of antibacterial peptides active against gram-positive bacteria: NOD2
  Any process that modulates the frequency, rate, or extent of biosynthesis of antibacterial peptides active against Gram-positive bacteria. (Gene Ontology, GO_0002816)
